Organism: Homo sapiens
Source: Harmonizome dataset DisGeNET Gene-Disease Associations
Set type: disease
Association: gene-disease associations curated from genetic association studies
Measurement: genetic association by data aggregation from genome-wide association and other genetic association studies

Genes (71):
- ABCC4 (ATP binding cassette subfamily C member 4 (PEL blood group))
- AKT1 (AKT serine/threonine kinase 1)
- ANK1 (ankyrin 1)
- ARHGEF10 (Rho guanine nucleotide exchange factor 10)
- BDNF (brain derived neurotrophic factor)
- BPI (bactericidal permeability increasing protein)
- CALCA (calcitonin related polypeptide alpha)
- CASP3 (caspase 3)
- CEP72 (centrosomal protein 72)
- CHRNA4 (cholinergic receptor nicotinic alpha 4 subunit)
- CX3CL1 (C-X3-C motif chemokine ligand 1)
- CX3CR1 (C-X3-C motif chemokine receptor 1)
- DDIT3 (DNA damage inducible transcript 3)
- EPHA5 (EPH receptor A5)
- EPHA6 (EPH receptor A6)
- EPHA8 (EPH receptor A8)
- ERBB2 (erb-b2 receptor tyrosine kinase 2)
- F3 (coagulation factor III, tissue factor)
- FAAH (fatty acid amide hydrolase)
- GPX7 (glutathione peroxidase 7)
- GSK3B (glycogen synthase kinase 3 beta)
- HCN1 (hyperpolarization activated cyclic nucleotide gated potassium channel 1)
- HCRT (hypocretin neuropeptide precursor)
- HDAC6 (histone deacetylase 6)
- HIF1A (hypoxia inducible factor 1 subunit alpha)
- HMGB1 (high mobility group box 1)
- HSPA4 (heat shock protein family A (Hsp70) member 4)
- HSPB1 (heat shock protein family B (small) member 1)
- HSPB2 (heat shock protein family B (small) member 2)
- HSPB3 (heat shock protein family B (small) member 3)
- IL17A (interleukin 17A)
- IL1B (interleukin 1 beta)
- IL6 (interleukin 6)
- MAPK14 (mitogen-activated protein kinase 14)
- MAPT (microtubule associated protein tau)
- MMP9 (matrix metallopeptidase 9)
- NAMPT (nicotinamide phosphoribosyltransferase)
- NARS1 (asparaginyl-tRNA synthetase 1)
- NCS1 (neuronal calcium sensor 1)
- NEFL (neurofilament light chain)
- NGF (nerve growth factor)
- NR1I2 (nuclear receptor subfamily 1 group I member 2)
- OPRM1 (opioid receptor mu 1)
- P2RX3 (purinergic receptor P2X 3)
- PIK3CA (phosphatidylinositol-4,5-bisphosphate 3-kinase catalytic subunit alpha)
- PIK3CB (phosphatidylinositol-4,5-bisphosphate 3-kinase catalytic subunit beta)
- PIK3CD (phosphatidylinositol-4,5-bisphosphate 3-kinase catalytic subunit delta)
- PIK3CG (phosphatidylinositol-4,5-bisphosphate 3-kinase catalytic subunit gamma)
- PRX (periaxin)
- PTGS2 (prostaglandin-endoperoxide synthase 2)
- PTK2B (protein tyrosine kinase 2 beta)
- RAG2 (recombination activating 2)
- RAPGEF3 (Rap guanine nucleotide exchange factor 3)
- RPS6KB2 (ribosomal protein S6 kinase B2)
- SARDH (sarcosine dehydrogenase)
- SARM1 (sterile alpha and TIR motif containing 1)
- SIGMAR1 (sigma receptor chaperone 1)
- SPNS1 (SPNS lysolipid transporter 1, lysophospholipid)
- SRI (sorcin)
- SRL (sarcalumenin)
- TLR4 (toll like receptor 4)
- TLR9 (toll like receptor 9)
- TNF (tumor necrosis factor)
- TNFRSF8 (TNF receptor superfamily member 8)
- TNS1 (tensin 1)
- TP53 (tumor protein p53)
- TREM2 (triggering receptor expressed on myeloid cells 2)
- TRPA1 (transient receptor potential cation channel subfamily A member 1)
- TRPV1 (transient receptor potential cation channel subfamily V member 1)
- TYROBP (transmembrane immune signaling adaptor TYROBP)
- VEGFA (vascular endothelial growth factor A)

Gene list: Peripheral Neuropathy Due To And Following Chemotherapy
Link: https://www.disgenet.org/browser/0/1/0/C3873567
